aminoacyl-tRNA ligase activity
Caenorhabditis elegans, Gene Ontology annotations

Catalysis of the formation of aminoacyl-tRNA from ATP, amino acid, and tRNA with the release of diphosphate and AMP.

Identifier: GO:0004812
Synonyms: aminoacyl-tRNA synthetase activity
Parent terms: is a ligase activity, forming carbon-oxygen bonds; is a catalytic activity, acting on a tRNA
Child terms with annotated genes: alanine-tRNA ligase activity (2); arginine-tRNA ligase activity (2); aspartate-tRNA ligase activity (2); asparagine-tRNA ligase activity (2); cysteine-tRNA ligase activity (1); glutamate-tRNA ligase activity (2); glutamine-tRNA ligase activity (1); glycine-tRNA ligase activity (1); histidine-tRNA ligase activity (1); isoleucine-tRNA ligase activity (2); leucine-tRNA ligase activity (2); lysine-tRNA ligase activity (1); methionine-tRNA ligase activity (2); phenylalanine-tRNA ligase activity (4); proline-tRNA ligase activity (2); serine-tRNA ligase activity (3); threonine-tRNA ligase activity (1); tryptophan-tRNA ligase activity (2); tyrosine-tRNA ligase activity (2); valine-tRNA ligase activity (2); glutamate-tRNA(Gln) ligase activity (1)
Aspect: molecular function
Evidence codes: IEA electronic annotation

Genes annotated directly: enables, IEA (33):
- iars-1 (Isoleucine--tRNA ligase, cytoplasmic)
- rars-1 (putative arginine--tRNA ligase, cytoplasmic)
- kars-1 (Lysine--tRNA ligase)
- sars-1 (putative serine--tRNA ligase, cytoplasmic)
- rars-2 (putative arginine--tRNA ligase, mitochondrial)
- tars-1 (Threonine--tRNA ligase, cytoplasmic;threonine--tRNA ligase)
- sars-2 (serine--tRNA ligase)
- ears-1 (glutamate--tRNA ligase)
- iars-2 (isoleucine--tRNA ligase)
- dars-1 (Aspartate--tRNA ligase, cytoplasmic)
- prx-10 (Peroxisome biogenesis factor 10;Tryptophan--tRNA ligase, mitochondrial)
- pars-2 (Anticodon-binding domain-containing protein;Proline--tRNA ligase;putative proline--tRNA ligase, mitochondrial)
- dars-2 (Aminoacyl-transfer RNA synthetases class-II family profile domain-containing protein)
- gars-1 (Glycine--tRNA ligase)
- cars-1 (Cysteine--tRNA ligase, cytoplasmic)
- qars-1 (glutamine--tRNA ligase;putative glutamine--tRNA ligase)
- yars-1 (Tyrosine--tRNA ligase)
- mars-1 (Methionine--tRNA ligase, cytoplasmic;tRNA-binding domain-containing protein)
- pars-1 (proline--tRNA ligase)
- ears-2 (Nondiscriminating glutamyl-tRNA synthetase EARS2, mitochondrial)
- aars-2 (Alanine--tRNA ligase, cytoplasmic)
- glp-4 (Valine--tRNA ligase)
- yars-2 (Tyrosine--tRNA ligase)
- fars-2 (phenylalanine--tRNA ligase)
- lars-1 (Leucine--tRNA ligase)
- vars-1 (valine--tRNA ligase)
- lars-2 (leucine--tRNA ligase)
- nars-1 (Asparagine--tRNA ligase, cytoplasmic)
- aars-1 (Alanine--tRNA ligase, mitochondrial)
- wars-1 (Tryptophan--tRNA ligase, cytoplasmic)
- nars-2 (Aminoacyl-transfer RNA synthetases class-II family profile domain-containing protein)
- mars-2 (Methionine--tRNA ligase, mitochondrial)
- fars-1 (phenylalanine--tRNA ligase)

Further genes annotated to more specific terms (4):
fars-3, hars-1, Y54E10A.6, K03B4.1
